autosomal dominant Emery-Dreifuss muscular dystrophy 2
Mus musculus, Alliance of Genome Resources disease annotations

An Emery-Dreifuss muscular dystrophy that has material basis in an autosomal dominant mutation of the LMNA gene on chromosome 1q22.

Identifier: DOID:0070247
Synonyms: autosomal dominant limb-girdle muscular dystrophy type 1B; EDMD2; EMD2; Emery Dreifuss muscular dystrophy 2; Emery-Dreifuss muscular dystrophy, autosomal dominant; Hauptmann-Thannhauser muscular dystrophy
Parent terms: is a autosomal dominant limb-girdle muscular dystrophy; is a Autosomal Emery-Dreifuss Muscular Dystrophy
Evidence codes: IEA electronic annotation

Associated genes (3):
- Lmna (lamin A): implicated via orthology, IEA based on LMNA (Hsa), LamC (Dme)
- Lmnb1 (lamin B1): implicated via orthology, IEA based on LamC (Dme)
- Lmnb2 (lamin B2): implicated via orthology, IEA based on LamC (Dme)
